pyrimidine ribonucleoside biosynthetic process
Saccharomyces cerevisiae S288C, Gene Ontology annotations

The chemical reactions and pathways resulting in the formation of any ribonucleoside, a nucleoside in which a pyrimidine base is linked to a ribose (beta-D-ribofuranose) molecule.

Identifier: GO:0046132
Synonyms: pyrimidine ribonucleoside anabolism; pyrimidine ribonucleoside biosynthesis; pyrimidine ribonucleoside formation; pyrimidine ribonucleoside synthesis
Parent terms: is a ribonucleoside biosynthetic process; is a pyrimidine ribonucleoside metabolic process; is a pyrimidine nucleoside biosynthetic process
Child terms with annotated genes: uridine biosynthetic process (1)
Aspect: biological process
Evidence codes: IBA biological aspect of ancestor; IDA direct assay; IEA electronic annotation; IGI genetic interaction; IMP mutant phenotype

Genes annotated directly (2):
- URA10 (orotate phosphoribosyltransferase URA10): involved in, IGI with URA5 PMID:2182197; IMP PMID:2182197; IBA; IEA
- URA5 (orotate phosphoribosyltransferase URA5): involved in, IMP PMID:4550660; IDA PMID:9882434; IBA; IEA

Further genes annotated to more specific terms (1):
- CDD1 (cytidine deaminase)
